# hemidesmosome

Organism: Canis lupus familiaris
Source: Gene Ontology annotations
Aspect: cellular component
Evidence codes: IBA biological aspect of ancestor; IEA electronic annotation; ISS sequence or structural similarity

A cell-substrate junction (attachment structure) found in epithelial cells that links intermediate filaments to extracellular matrices via transmembrane complexes. In vertebrates, hemidesmosomes mediate contact between the basal side of epithelial cells and the basal lamina. In C. elegans, hemidesmosomes connect epithelial cells to distinct extracellular matrices on both the apical and basal cell surfaces.

Genes annotated directly (6):
- ITGB4 (integrin subunit beta 4): located in, IEA
- COL17A1 (collagen type XVII alpha 1 chain): is active in, IBA | located in, IEA; ISS
- PLEC (plectin): is active in, IBA; IEA | located in, IEA
- ERBIN (erbb2 interacting protein): located in, IEA
- ARHGEF40 (Rho guanine nucleotide exchange factor 40): located in, IEA
- DST (dystonin): is active in, IBA | located in, IEA

Identifier: GO:0030056
Parent terms: is a cell-substrate junction
